# Salla Disease Infantile Sialic Acid Storage Disease

Organism: Rattus norvegicus
Source: SMPDB, Enrichment Map gene sets
Note: members projected from human orthologs

Genes (15):
Amdhd2 Chit1 Cmas Gfpt1 Gne Gnpnat1 Hexa Nagk Nanp Nans Npl Pgm3 Renbp Slc17a5 Uap1

Identifier: SMP0000240
